# circ_0029589

Organism: Homo sapiens
Source: LncTarD

Positively regulated targets (1):
- STIM1 (stromal interaction molecule 1): Atherosclerosis, ceRNA(miR-214-3p), cell proliferation(+);cell migration(+);cell invasion(+); PMID 32795540
